Pathway: fondaparinux pharmacodynamics pathway
Species: Homo sapiens
Database: Rat Genome Database Pathway Ontology annotations
Description: The pathway of fondaparinux-target interaction and of the biochemical or physiological responses to drug. Fondaparinux is a synthetic pentasaccharide factor Xa inhibitor. Genetic variations can cause differences in the response of the organism to the drug.
Identifier: PW:0002437
Parent terms: is a fondaparinux drug pathway
Evidence codes: EXP inferred from experiment

Genes annotated directly: EXP from SMPDB (21):
PLAT F13B FGG F13A1 VKORC1 F8 F7 FGA FGB F12 COL1A1 F2 F3 PLG F10 F9 SERPINC1 F11 F5 GGCX KLKB1
